Regulon: MYB13 binding targets
Species: Arabidopsis thaliana
Database: Plant Cistrome DAP-seq (O'Malley et al. 2016)
Family: MYB
Product: myb domain protein 13
GEO sample: GSM1925430
Assay: DAP-seq on PCR-amplified, unmethylated leaf genomic DNA
Peaks: 2295
Target rule: peak summit from 1,000 bp upstream to 200 bp downstream of the gene start

Genes with a peak near their start (676):
AT3G50420, BGAL5, AT3G46690, SLG1, APR1, RALFL24, BIN4, AT5G01020, AT1G68960, AT1G19930, AT5G10740, TRA2, AT2G14870, AT4G40045, AT5G22020, AT1G23850, AT4G38030, EXLA3, AT5G16920, AT5G23750, AT4G21620, ROP1, BIO1, WNK4, AT1G69910,
AT4G26375, AT5G08300, AT1G35830, AT3G17130, AT1G06000, TBL33, RPN10, ATRAD17, AT2G43800, BZIP17, AT1G72240, AT1G22410, AT1G61050, AT1G23040, LysoPL2, ALDH2B7, AT2G36295, AT1G68185, AT3G43290, AT4G02760, TPX1, AT4G21630, PIP2;5, AT2G36881, AT4G40085,
PAL4, EMB269, TOC120, AT5G02870, SK42, AT1G66810, ESP, AT5G24650, HSP93-III, LUP5, AT4G32140, AT3G43280, SAPX, MYB7, 4CL3, AT4G05620, AT4G27570, AK-LYS1, DHS1, EXO70D3, AT3G20510, AGP21, AT1G03920, AT4G26380, AT3G11210,
CCoAOMT1, AT1G37020, ATR2, Tic20-IV, AT5G25230, EMB2765, AT1G12650, CDF1, AT3G06390, AT3G06750, KEA1, AT3G02880, AT1G29370, AT5G53990, AT4G05340, AT2G29710, AT2G22905, ACLB-1, ECP63, AT1G28610, MIR828, AT3G11320, SMT1, CP12-3, RARE1,
AT3G02670, MFP2, AT1G33080, AT1G75800, AT4G26483, AT4G32470, ILL6, AT1G78990, STR18, AT3G14100, VPS9A, AT1G02030, AT3G45040, AT5G56770, EMB2271, AT3G27570, OFP5, CPI1, AT3G55735, TRM14, AT1G12230, AT2G43420, AT3G13600, AT5G50370, AT5G66490,
AT5G41675, AT5G14160, XBAT34, UGT78D3, AT2G06845, AT2G33850, AT1G01880, PROPEP3, ATGA2OX1, AT5G16740, AT5G19060, cpHsc70-2, AT5G51680, TLP1, AT4G28460, AT4G09810, AT1G24360, AT3G48880, AT2G46320, AT2G08986, AT1G71691, AT4G25692, SMT2, AT1G04300, G6PD3,
MTHFR2, LAX3, PRA1.G2, AT1G14430, AT5G24760, DFB, AT4G37022, SUVR2, AT1G70340, AT2G30150, AT5G61520, AT5G05530, CHIL, PSD3, RAD52-2, YUC11, DFL2, AT4G24070, AT2G43390, AT1G19485, AT4G20390, GAS41, WDR5b, AT2G32090, UGT72B3,
AT5G52160, AT5G51770, AT3G22540, AT5G26731, KAT5, DRL1, AT1G72350, AT3G15010, AT5G49900, ADT1, IRX3, AT1G58170, AARE, AT3G10840, AT2G36290, AT1G01890, CCR1, AT3G30222, AT1G80000, LBD38, RWP1, AT5G14970, AT3G24600, AT1G18735, AT1G68850,
IPK1, AT5G17160, mSFC1, BARD1, AT3G54085, AT5G43930, AT4G03405, GSTF12, AT1G07220, AT1G06560, AT5G24640, AT4G08210, PPa5, AT1G19190, RKL1, AT5G26800, AT2G44730, PHT2;1, AT4G22110, FTSH12, AT2G45300, AT4G21640, PSAD-1, IMS1, CCD1,
AT4G22320, 4CL1, CBR, AT2G14692, AT5G17010, PDLP1, PAL2, AT5G19485, SBTI1.1, AT1G12460, NF-YA6, RTFL15, CB5-C, AT2G28410, HTH, AT4G12230, AT2G44380, AT1G29070, TSBtype2, AT3G16710, AT1G24735, PP2-A4, CAD5, AT5G01880, XTH20,
AT4G28450, WIN2, ATL43, ARR3, AT2G27700, PAL1, C4H, AT5G27890, AT1G26815, CYP704B1, AT4G39756, AT5G08500, FLA9, AT3G45580, AT3G63445, AT4G38040, OASB, AT1G06340, AT1G29380, ALDH3I1, AT4G36945, AT4G39970, AT5G14150, AT5G61530, CINV1,
AT2G01023, AT3G10845, scpl29, PP2-B14, AT5G27470, VAMP725, AT1G57780, AT1G29880, SYP61, SRS6, MYB6, CRLK1, F3H, AT2G30850, AT5G38720, VPS60.1, PMI1, PSAT, AT1G58230, AT5G03944, AT1G56140, PGK, MYB33, AT4G12220, AT2G39110,
AT1G47480, PYR6, AT1G02110, LPR1, AT4G28290, AT1G63870, AT1G33700, AT1G01350, HCF152, SAM-2, MYB89, AT5G05985, ALKBH2, AT2G41040, CASP4, APK, cdc2cAt, AT3G51230, LPLAT1, KUP5, AT5G42310, AT1G20290, GLC, AT2G22930, SUB1,
AT3G11285, DGAT3, AT3G22450, AT3G01980, AVP1, EMB2745, SHM4, AT5G42060, PAS1, MIRO3, AT2G45910, AT1G02952, TTG2, AT5G55340, ABCG2, OFP15, G6PD6, AT3G11490, AT2G40070, AT4G24975, AT2G43760, CYP71A28, AT5G55860, AT2G16760, MEE32,
AT3G51135, CBL, AT1G22470, AT1G11360, LSH1, PRK, AT3G13240, PUP3, AT4G22753, J20, iqd17, AT1G75370, AT3G50210, AT5G29070, LAP5, DHAR1, AHA10, AGP9, BIA1, CM1, AT5G27967, SEN1, CINV2, AT3G29630, AT5G66480,
NAC057, AT5G16330, REV3, MKP2, CYP83A1, AT5G15200, RXF26, PRA1.A2, GUN1, ASD1, ADT4, AT1G23710, AT4G15545, BCAT4, ARAC5, JMJ18, KCS10, AT5G02580, AT3G13590, WOX8, AT3G62180, UGT73B4, AT4G13040, AT4G25707, ACBP2,
AT5G03100, AT1G47970, AT1G12451, AT5G40000, AT1G22403, AT5G39410, NAC088, NF-YC4, SGB1, AT1G44191, GSTF9, AT5G27889, SKP2B, RWA4, LIP1, ABCG26, AT3G05725, AT3G19360, AGP19, PUP8, RGTA1, PD1, ATIM, AT1G66310, AT3G02360,
AT1G29500, CHR11, MAMI, AT1G48570, AT2G18890, AT5G13720, ABCB7, ALDH3H1, AT4G10820, YLS5, TRP1, BGLU17, TO2, AT1G30300, ABCG23, AT2G04400, EMB1135, AT5G35480, AT5G26717, MAPR3, AT1G24270, ABCI19, AT1G06550, DHNAT1, SCL30,
EMB3119, AT1G66820, AT1G23590, AT3G07290, MYB3, LPP3, AT4G38080, AT5G29054, AT2G14520, AT3G27600, AT2G23690, DJ1F, AT4G15120, AT1G63140, NEK5, AT1G65270, RHS8, scpl10, AT3G22620, BTF3, chx28, SUC1, AT1G26590, TIFY8, AT4G26370,
CXE12, AT2G14255, AT5G60710, AT3G41979, AT1G06010, AT5G26960, IMPA-7, AT3G11100, AT2G22890, AT1G11785, ADT5, AT3G04780, AT2G45290, AT4G15960, AT3G20898, ETFQO, NIP7;1, AT5G39010, CAM9, AT1G21420, TPR14, GSTU20, AT2G16580, ACA7, RLP3,
FER, CSLE1, AT5G39020, AT5G05220, NAC014, GRX480, BCE2, AGL61, 4CL2, ATMS1, AT3G54680, AT3G23460, AT5G66120, AT5G23760, AT1G73240, AT3G28750, UGT89B1, AT1G63290, UGT78D1, AT1G28400, AT2G29628, GSH2, PUX5, AT4G38710, AT2G33705,
BCAT-1, AT3G42390, AT5G22100, AT3G06105, AT1G25530, MYB1, EIF3E, U6acat, AT2G13422, PBRP, AT4G03410, AT3G04590, DET1, AT5G07475, AT5G42232, AT4G15820, AT5G05640, ZAT6, AT1G69150, AT4G26980, AT5G14410, AT1G30475, AT4G20040, AT5G47530, NAC096,
KAB1, PEPR1, AT1G36675, SWEET10, AT3G22600, NCRK, AT3G29305, AT5G42830, GRP23, YLS2, AT5G52080, AT3G66652, AT4G13820, AT3G57250, BCDH BETA1, SIEL, AT1G34350, AT2G14860, AT4G16855, AT4G35080, NRPE3B, AT1G48990, CYP705A6, BGLU46, EMB1144,
AT2G28060, HCT, AT5G44720, AT3G29310, AT1G04840, ULI3, ERF71, AT2G22420, AT1G34640, ACR6, cICDH, ALDH3F1, TPD1, AT1G24267, RANGAP1, AT1G24600, AT2G44130, AT4G35880, AT1G62333, AT5G49860, AT2G29040, ACLB-2, AT1G75190, AT2G47530, GTB1,
HSL2, AT3G28720, AT3G14960, AT2G27285, AT2G38780, EMB1080, AT4G25690, AT1G16350, WNK10, MYB56, AT1G67700, AT3G47980, AT1G28680, TOP1ALPHA, AT5G10340, FKBP13, AT3G30805, FRA8, AT4G25320, MTHFR1, AT2G24700, AT3G14360, Pnsl5, AT5G51380, AT4G34960,
CSA1, AT1G44990, AT3G57110, AT1G53780, AT5G60060, AT3G54980, AT3G08890, AT5G63480, AT1G69080, TIL1, AT3G48840, MS2, GLP5, CYP705A1, WPP1, AT2G46550, ATKDSA2, CLPB4, AT5G62210, TED6, MYB84, AT5G25080, RAN4, NRT2.3, DGL1,
AT3G48060, SAM1, AT1G64628, AT5G58100, CB5-B, MAT3, LOG5, PMSR2, AT1G55210, AT1G26160, AT4G19240, AT5G43190, AT2G42860, DFR, SAR1, AT5G57860, AT2G01010, SNOR108, AT1G75180, AT1G21530, FRA1, QRT3, ADT6, AT5G01870, FBA8,
AT4G21926
